Disease: organ system cancer
Species: Homo sapiens
Database: Alliance of Genome Resources disease annotations
Description: A cancer that is classified based on the organ it starts in.
Identifier: DOID:0050686
Parent terms: is a cancer; is a Neoplasms by Site
Child terms with annotated genes: respiratory system cancer (528); immune system cancer (285); musculoskeletal system cancer (374); integumentary system cancer (66); head and neck cancer (73); breast cancer (499); endocrine gland cancer (914); peritoneum cancer (3); cardiovascular cancer (31); reproductive organ cancer (634); hematologic cancer (461); nervous system cancer (449); gastrointestinal system cancer (1126); urinary system cancer (375); thoracic cancer (2)
Further genes annotated only to more specific terms: 2221
Evidence codes: IAGP association of genotype and phenotype

Associated genes (1):
- IL1R2 (interleukin 1 receptor type 2): implicated, IAGP PMID:25158664
